# 5-HYDROXYTRYPTOPHAN

Organism: Homo sapiens
Source: DGIdb

Targets (6):
- ALDH1A1 (aldehyde dehydrogenase 1 family member A1): DTC
- EHMT2 (euchromatic histone lysine methyltransferase 2): DTC
- MAPT (microtubule associated protein tau): DTC
- RGS4 (regulator of G protein signaling 4): DTC
- SLC36A1 (solute carrier family 36 member 1): inhibitor; GuideToPharmacology
- SLC36A2 (solute carrier family 36 member 2): inhibitor; GuideToPharmacology
